Structure: pharyngeal interneuron
Species: Caenorhabditis elegans
Database: Alliance of Genome Resources curated wild-type expression
Description: interneuron of the pharyngeal nervous system.
Identifier: WBbt:0003668
Parent terms: is a interneuron; is a pharyngeal neuron
Child terms with annotated genes: I2 neuron (47); I1 neuron (46); I6 neuron (34); I5 neuron (43); I4 neuron (48); I3 neuron (35)

Genes expressed here (3):
- nhr-84 (Nuclear Hormone Receptor family): (Nematoda Life Stage, in situ reporter) PMID:10545240
- nhr-50 (Nuclear receptor domain-containing protein): (Nematoda Life Stage, in situ reporter) PMID:10545240
- mgl-1 (G-protein coupled receptors family 3 profile domain-containing protein;putative metabotropic glutamate receptor mgl-1): (Nematoda Life Stage, in situ reporter) PMID:25869139

Further genes annotated to more specific terms (117):
- gur-3 (Gustatory receptor family protein 3)
- ceh-53 (Homeobox domain-containing protein)
- ceh-34 (Homeobox protein ceh-34)
- frpr-4 (G-protein coupled receptors family 1 profile domain-containing protein)
- dop-4 (Dopamine receptor 4)
- nlp-13 (Neuropeptide-Like Protein)
- rig-6 (Contactin rig-6)
- aqp-5 (AQuaPorin or aquaglyceroporin related)
- unc-47 (Vesicular GABA transporter)
- ceh-7 (Homeobox protein ceh-7)
- unc-32 (V-type proton ATPase 116 kDa subunit a 1)
- ceh-2 (Homeobox protein ceh-2)
- srx-22 (7TM GPCR serpentine receptor class x (Srx) domain-containing protein)
- pezo-1 (Piezo-type mechanosensitive ion channel component 1)
- sng-1 (Synaptogyrin homolog 1)
- ceh-79 (Homeobox domain-containing protein)
- ceh-74 (Homeobox domain-containing protein)
- sqr-1 (G-protein coupled receptors family 1 profile domain-containing protein;Putative G-protein coupled receptor F59B2.13)
- spp-12 (Saposin B-type domain-containing protein)
- idpp-15 (Intrinsically disordered protein, expressed in pharynx 15;Prion-like-(Q/N-rich)-domain-bearing protein)
- tbx-2 (T-box protein 2)
- frpr-18 (FMRFamide peptide receptor frpr-18)
- ceh-44 (Homeobox protein cut-like ceh-44)
- ceh-39 (Homeobox protein ceh-39)
- npr-22 (Neuropeptide receptor 22)
- prdx-2 (Peroxiredoxin prdx-2)
- unc-103 (Cyclic nucleotide-binding domain-containing protein;Potassium voltage-gated channel unc-103)
- dkf-1 (Serine/threonine-protein kinase dkf-1)
- gar-3 (Muscarinic acetylcholine receptor gar-3)
- cysl-1 (Cysteine synthase 1)
- odr-1 (guanylate cyclase)
- irx-1 (Putative iroquois-class homeodomain protein irx-1)
- ric-19 (Resistance to inhibitors of cholinesterase protein 19)
- hlh-3 (Helix-loop-helix protein 3)
- ceh-6 (Homeobox protein ceh-6)
- flp-13 (SPSAVPLIRF-amide)
- ncr-1 (NPC intracellular cholesterol transporter 1 homolog 1)
- hlh-14 (Helix-loop-helix protein 14)
- flp-4 (FMRF-Like Peptide)
- ceh-20 (Homeobox protein ceh-20)
- tmc-1 (Transmembrane channel-like protein 1)
- rig-1 (neuRonal IGCAM)
- unc-86 (Transcription factor unc-86)
- ceh-58 (Homeobox domain-containing protein)
- ceh-100 (Homeobox domain-containing protein)
- nsy-7 (Transcription factor nsy-7)
- nlp-8 (SFDRMGGTEFGLM)
- pdfr-1 (Calcitonin receptor-like protein 1)
- ceh-18 (Homeobox protein ceh-18;POU domain protein)
- ceh-82 (Homeobox domain-containing protein)
- ser-7 (G-protein coupled receptors family 1 profile domain-containing protein)
- unc-4 (Homeobox protein unc-4)
- ceh-14 (LIM/homeobox protein ceh-14)
- rig-5 (Ig-like domain-containing protein)
- flp-5 (GAKFIRF-amide)
- hlh-1 (Myoblast determination protein 1 homolog)
- exc-7 (RRM domain-containing protein)
- unc-17 (Vesicular acetylcholine transporter unc-17)
- hlh-2 (Helix-loop-helix protein hlh-2)
- alr-1 (Homeobox ARX homolog alr-1)
- eat-20 (Abnormal pharyngeal pumping eat-20)
- sri-18 (Serpentine Receptor, class T)
- ceh-88 (Homeobox domain-containing protein)
- glr-7 (GLutamate Receptor family (AMPA))
- che-3 (Cytoplasmic dynein 2 heavy chain 1)
- flp-6 (QQDSEVEREMM)
- mir-234 (ncRNA)
- srsx-30 (G-protein coupled receptors family 1 profile domain-containing protein)
- unc-9 (Innexin;Innexin unc-9)
- F41C3.8 (MARVEL domain-containing protein)
- unc-7 (Innexin;Innexin unc-7)
- ceh-21 (Homeobox protein ceh-21)
- egl-36 (Potassium voltage-gated channel protein egl-36)
- lin-41 (Protein lin-41)
- srb-16 (Serpentine receptor class beta-16)
- gon-14 (HAT C-terminal dimerization domain-containing protein)
- ins-10 (INSulin related)
- ceh-48 (One cut domain family member)
- srab-4 (Serpentine Receptor, class AB (Class A-like))
- unc-6 (Netrin unc-6)
- inx-9 (Innexin)
- ceh-89 (Homeodomain-only protein)
- ceh-30 (Homeobox protein ceh-30)
- tba-2 (Tubulin alpha-2 chain)
- unc-129 (BMP-like protein unc-129)
- ceh-38 (Homeobox protein ceh-38;One cut domain family member)
- flp-2 (SPREPIRF-amide)
- rict-1 (RICTOR_N domain-containing protein;Rapamycin-insensitive companion of mTOR domain-containing protein)
- ceh-45 (Homeobox domain-containing protein)
- ntr-1 (G-protein coupled receptors family 1 profile domain-containing protein;Nematocin receptor 1)
- ceh-27 (Homeobox domain-containing protein)
- lim-7 (LIM/homeobox protein lim-7)
- eat-4 (Major facilitator superfamily (MFS) profile domain-containing protein;putative vesicular glutamate transporter eat-4)
- gpa-2 (Guanine nucleotide-binding protein alpha-2 subunit)
- pnc-1 (nicotinamidase)
- ceh-41 (Homeobox domain-containing protein)
- gfi-1 (ET module)
- flp-15 (FMRF-Like Peptide)
- nlp-3 (Neuropeptide-Like Protein)
- lin-11 (Protein lin-11)
- rig-3 (Neuronal immunoglobulin domain-containing protein rig-3)
- npr-6 (G-protein coupled receptors family 1 profile domain-containing protein)
- acr-15 (Acetylcholine receptor subunit alpha-type acr-15)
- ceh-54 (Homeobox domain-containing protein)
- unc-62 (Homeobox protein unc-62)
- pha-2 (Homeobox protein HEX homolog pha-2)
- dbl-1 (Protein dbl-1)
- frpr-7 (G-protein coupled receptors family 1 profile domain-containing protein)
- gpa-1 (Guanine nucleotide-binding protein alpha-1 subunit)
- ceh-32 (Homeobox protein ceh-32)
- glr-8 (Ionotropic glutamate receptor L-glutamate and glycine-binding domain-containing protein)
- ahr-1 (Aryl hydrocarbon receptor protein 1)
- pros-1 (Homeobox protein prospero homolog 1)
- inx-19 (Innexin-19)
- zag-1 (Zinc finger E-box-binding homeobox protein zag-1)
- gpla-1 (Bursicon)
- ddn-1 (Protein containing ALS2cr12 (ALS2CR12) signature)
